systemic scleroderma
Mus musculus, Alliance of Genome Resources disease annotations

A scleroderma that is characterized by fibrosis (or hardening) of the skin and major organs, as well as vascular alterations, and autoantibodies.

Identifier: DOID:418
Synonyms: progressive scleroderma; progressive systemic sclerosis; scleroderma syndrome; systemic sclerosis
Parent terms: is a scleroderma
Child terms with annotated genes: limited scleroderma (10); diffuse scleroderma (22)
Evidence codes: IEA electronic annotation; TAS traceable author statement

Associated genes (91):
- Ace (angiotensin I converting enzyme): marker via orthology, IEA based on ACE (Hsa)
- Adamts13 (ADAM metallopeptidase with thrombospondin type 1 motif 13): marker via orthology, IEA based on ADAMTS13 (Hsa)
- Ager (advanced glycosylation end product-specific receptor): marker via orthology, IEA based on AGER (Hsa)
- Agt (angiotensinogen): marker via orthology, IEA based on AGT (Hsa)
- Anxa5 (annexin A5): implicated via orthology, IEA based on ANXA5 (Hsa)
- Arpc2 (actin related protein 2/3 complex, subunit 2): marker via orthology, IEA based on ARPC2 (Hsa)
- Bank1 (B cell scaffold protein with ankyrin repeats 1): implicated via orthology, IEA based on BANK1 (Hsa)
- Bdnf (brain derived neurotrophic factor): marker via orthology, IEA based on BDNF (Hsa)
- C3 (complement component 3): marker via orthology, IEA based on C3 (Hsa)
- Cav1 (caveolin 1, caveolae protein): marker via orthology, IEA based on CAV1 (Hsa) | implicated via orthology, IEA based on CAV1 (Hsa)
- Ccl12 (C-C motif chemokine ligand 12): marker via orthology, IEA based on CCL2 (Hsa)
- Ccl2 (C-C motif chemokine ligand 2): marker via orthology, IEA based on CCL2 (Hsa)
- Ccl20 (C-C motif chemokine ligand 20): marker via orthology, IEA based on CCL20 (Hsa)
- Ccl3 (C-C motif chemokine ligand 3): marker via orthology, IEA based on CCL3 (Hsa)
- Ccl4 (C-C motif chemokine ligand 4): marker via orthology, IEA based on CCL4 (Hsa)
- Ccr6 (C-C motif chemokine receptor 6): marker via orthology, IEA based on CCR6 (Hsa)
- Cd86 (CD86 antigen): implicated via orthology, IEA based on CD86 (Hsa)
- Cfb (complement factor B): marker via orthology, IEA based on CFB (Hsa)
- Chi3l1 (chitinase 3 like 1): marker via orthology, IEA based on CHI3L1 (Hsa)
- Clu (clusterin): marker via orthology, IEA based on CLU (Hsa)
- Col1a1 (collagen, type I, alpha 1): marker via orthology, IEA based on COL1A1 (Hsa)
- Col3a1 (collagen, type III, alpha 1): implicated, TAS (Col3a1<Tsk2>) PMID:8849351
- Cp (ceruloplasmin): marker via orthology, IEA based on CP (Hsa)
- Csf1 (colony stimulating factor 1 (macrophage)): marker via orthology, IEA based on Csf1 (Rno)
- Cx3cl1 (C-X3-C motif chemokine ligand 1): marker via orthology, IEA based on CX3CL1 (Hsa)
- Cx3cr1 (C-X3-C motif chemokine receptor 1): marker via orthology, IEA based on CX3CR1 (Hsa)
- Cxcl10 (C-X-C motif chemokine ligand 10): marker via orthology, IEA based on CXCL10 (Hsa)
- Cxcl16 (C-X-C motif chemokine ligand 16): marker via orthology, IEA based on CXCL16 (Hsa)
- Cxcl9 (C-X-C motif chemokine ligand 9): marker via orthology, IEA based on CXCL9 (Hsa)
- Cxcr3 (C-X-C motif chemokine receptor 3): marker via orthology, IEA based on CXCR3 (Hsa)
- Cxcr6 (C-X-C motif chemokine receptor 6): marker via orthology, IEA based on CXCR6 (Hsa)
- Edn1 (endothelin 1): marker via orthology, IEA based on EDN1 (Hsa)
- Eln (elastin): implicated via orthology, IEA based on ELN (Hsa)
- Esr1 (estrogen receptor 1 (alpha)): implicated via orthology, IEA based on ESR1 (Hsa)
- Esr2 (estrogen receptor 2 (beta)): implicated via orthology, IEA based on ESR2 (Hsa)
- F11r (F11 receptor): marker via orthology, IEA based on F11R (Hsa)
- F2 (coagulation factor II): marker via orthology, IEA based on F2 (Hsa)
- Fbn1 (fibrillin 1): implicated, TAS (Fbn1<tm2.1Hcd>) PMID:24107997; TAS (Fbn1<tm3.1Hcd>) PMID:24107997 | implicated via orthology, IEA based on FBN1 (Hsa)
- Fli1 (Fli1 proto-oncogene, ETS transcription factor): implicated, TAS (Fli1<tm1Matr>) PMID:20228226
- Flt4 (FMS-like tyrosine kinase 4): marker via orthology, IEA based on FLT4 (Hsa)
- Fosl2 (fos-like antigen 2): implicated, TAS (Tg(H2-K-Fosl2,-EGFP)13Wag) PMID:27864286
- Gpx3 (glutathione peroxidase 3): marker via orthology, IEA based on GPX3 (Hsa)
- Gstm1 (glutathione S-transferase, mu 1): implicated via orthology, IEA based on GSTM1 (Hsa)
- Gstm2 (glutathione S-transferase, mu 2): implicated via orthology, IEA based on GSTM1 (Hsa)
- Gstm3 (glutathione S-transferase, mu 3): implicated via orthology, IEA based on GSTM1 (Hsa)
- Gstm6 (glutathione S-transferase, mu 6): implicated via orthology, IEA based on GSTM1 (Hsa)
- H2-Aa (histocompatibility 2, class II antigen A, alpha): implicated via orthology, IEA based on HLA-DQA1 (Hsa)
- Hgf (hepatocyte growth factor): marker via orthology, IEA based on HGF (Hsa)
- Hmgb1 (high mobility group box 1): marker via orthology, IEA based on HMGB1 (Hsa)
- Hnrnpl (heterogeneous nuclear ribonucleoprotein L): implicated via orthology, IEA based on HNRNPL (Hsa)
- Icam1 (intercellular adhesion molecule 1): marker via orthology, IEA based on ICAM1 (Hsa)
- Ifng (interferon gamma): implicated via orthology, IEA based on IFNG (Hsa)
- Igfbp3 (insulin-like growth factor binding protein 3): marker via orthology, IEA based on IGFBP3 (Hsa)
- Il13 (interleukin 13): marker via orthology, IEA based on IL13 (Hsa)
- Il13ra1 (interleukin 13 receptor, alpha 1): implicated via orthology, IEA based on IL13RA1 (Hsa)
- Il17a (interleukin 17A): marker via orthology, IEA based on IL17A (Hsa)
- Il1b (interleukin 1 beta): implicated via orthology, IEA based on IL1B (Hsa)
- Il1r1 (interleukin 1 receptor, type I): implicated via orthology, IEA based on IL1R1 (Hsa)
- Il2 (interleukin 2): marker via orthology, IEA based on IL2 (Hsa)
- Il23r (interleukin 23 receptor): implicated via orthology, IEA based on IL23R (Hsa)
- Il27 (interleukin 27): marker via orthology, IEA based on IL27 (Hsa)
- Il27ra (interleukin 27 receptor, alpha): marker via orthology, IEA based on IL27RA (Hsa)
- Il4 (interleukin 4): marker via orthology, IEA based on IL4 (Hsa)
- Il6 (interleukin 6): marker via orthology, IEA based on IL6 (Hsa)
- Jam3 (junction adhesion molecule 3): marker via orthology, IEA based on JAM3 (Hsa)
- Kdr (kinase insert domain protein receptor): marker via orthology, IEA based on KDR (Hsa)
- Lta (lymphotoxin A): implicated via orthology, IEA based on LTA (Hsa)
- Mmp1a (matrix metallopeptidase 1a (interstitial collagenase)): marker via orthology, IEA based on MMP1 (Hsa)
- Mmp1b (matrix metallopeptidase 1b (interstitial collagenase)): marker via orthology, IEA based on MMP1 (Hsa)
- Mmp3 (matrix metallopeptidase 3): implicated via orthology, IEA based on MMP3 (Hsa) | marker via orthology, IEA based on MMP3 (Hsa)
- Mmp9 (matrix metallopeptidase 9): implicated via orthology, IEA based on MMP9 (Hsa)
- Muc1 (mucin 1, transmembrane): marker via orthology, IEA based on MUC1 (Hsa)
- Nat1 (N-acetyl transferase 1): implicated via orthology, IEA based on NAT2 (Hsa)
- Nat2 (N-acetyltransferase 2 (arylamine N-acetyltransferase)): implicated via orthology, IEA based on NAT2 (Hsa)
- Nat3 (N-acetyltransferase 3): implicated via orthology, IEA based on NAT2 (Hsa)
- Ngf (nerve growth factor): marker via orthology, IEA based on NGF (Hsa)
- Notch4 (notch 4): implicated via orthology, IEA based on NOTCH4 (Hsa)
- Pecam1 (platelet/endothelial cell adhesion molecule 1): marker via orthology, IEA based on PECAM1 (Hsa)
- Pf4 (platelet factor 4): marker via orthology, IEA based on PF4 (Hsa)
- Ptgs2 (prostaglandin-endoperoxide synthase 2): marker via orthology, IEA based on PTGS2 (Hsa)
- Ptpn22 (protein tyrosine phosphatase, non-receptor type 22 (lymphoid)): implicated via orthology, IEA based on PTPN22 (Hsa)
- Rbp4 (retinol binding protein 4, plasma): marker via orthology, IEA based on RBP4 (Hsa)
- Selenop (selenoprotein P): marker via orthology, IEA based on SELENOP (Hsa)
- Serpine1 (serine (or cysteine) peptidase inhibitor, clade E, member 1): marker via orthology, IEA based on SERPINE1 (Hsa)
- Serpinf2 (serine (or cysteine) peptidase inhibitor, clade F, member 2): marker via orthology, IEA based on SERPINF2 (Hsa)
- Slc11a1 (solute carrier family 11 (proton-coupled divalent metal ion transporters), member 1): implicated via orthology, IEA based on SLC11A1 (Hsa)
- Stat4 (signal transducer and activator of transcription 4): implicated via orthology, IEA based on STAT4 (Hsa)
- Tgfbr1 (transforming growth factor, beta receptor I): implicated, TAS (Gt(ROSA)26Sor<tm1(Tgfbr1*)Crm>) PMID:17195237
- Tslp (thymic stromal lymphopoietin): marker via orthology, IEA based on TSLP (Hsa)
- Vegfa (vascular endothelial growth factor A): marker via orthology, IEA based on VEGFA (Hsa)
- Vwf (Von Willebrand factor): marker via orthology, IEA based on VWF (Hsa)

Further genes annotated to more specific terms (17):
- Ctss (cathepsin S)
- Cenpc1 (centromere protein C1)
- Tap2 (transporter 2, ATP-binding cassette, sub-family B (MDR/TAP))
- Fcgr3 (Fc receptor, IgG, low affinity III)
- Top2a (topoisomerase (DNA) II alpha)
- Wrn (Werner syndrome RecQ like helicase)
- Irak1 (interleukin-1 receptor-associated kinase 1)
- Il17f (interleukin 17F)
- Pgf (placental growth factor)
- Jak2 (Janus kinase 2)
- Adipoq (adiponectin, C1Q and collagen domain containing)
- Il10 (interleukin 10)
- Cxcl5 (C-X-C motif chemokine ligand 5)
- Il25 (interleukin 25)
- Fcgr2b (Fc receptor, IgG, low affinity IIb)
- Tap1 (transporter 1, ATP-binding cassette, sub-family B (MDR/TAP))
- Tlr2 (toll-like receptor 2)
